alpha-methylacyl-CoA racemase activity
Gallus gallus, Gene Ontology annotations

Catalysis of the reaction: (2S)-2-methylacyl-CoA = (2R)-2-methylacyl-CoA.

Identifier: GO:0008111
Parent terms: is a racemase and epimerase activity
Aspect: molecular function
Evidence codes: IBA biological aspect of ancestor; IEA electronic annotation

Genes annotated directly (1):
- AMACR (alpha-methylacyl-CoA racemase): enables, IEA; IBA
